Organism: Homo sapiens
Source: miEAA, miRTarBase mature

microRNAs (22):
- hsa-miR-5693
- hsa-miR-143-5p
- hsa-miR-4284
- hsa-miR-1281
- hsa-miR-504-3p
- hsa-miR-6890-3p
- hsa-miR-6791-3p
- hsa-miR-5193
- hsa-miR-891a-3p
- hsa-miR-484
- hsa-miR-1304-3p
- hsa-miR-218-5p
- hsa-miR-1307-3p
- hsa-miR-5698
- hsa-miR-6499-3p
- hsa-miR-760
- hsa-miR-4638-5p
- hsa-miR-4772-3p
- hsa-miR-324-3p
- hsa-miR-6829-3p
- hsa-miR-615-3p
- hsa-miR-6741-3p

microRNA set: ST3GAL2
